Gene set: Leukocyte
Species: Homo sapiens
Database: Enrichr library Jensen TISSUES
Set type: genes or proteins expressed in a tissue or cell type
Resource: http://tissues.jensenlab.org/

Genes (203):
KANSL1, CD93, PMP22, HR, HGF, SH2D1B, FGD2, NR3C2, NRM, LILRB5, CD33, NLRP12, FARSA, GSC, CLEC7A, SEC63, MAP3K1, RUNX1, PF4, ADAM17, TNIP1, CXCR3, MEFV, FASLG, IFNL2,
PIK3R5, LMO7, LILRB2, PSMA7, ATP1A2, LILRB4, CASP8, CYP4F3, CXCR4, COG3, AZGP1, PRPS2, CCL5, ALOX15, DIS3, MGRN1, MBD1, TSC2, SLC2A6, LILRA2, CYB5R3, MYOC, ANO10, SKAP2, TRDMT1,
TLR5, SAP25, PILRB, CCRL2, IKBKE, TNXB, CYSLTR1, ZNF213, MLL4, ARF6, VPS9D1, MGAT2, CCDC22, TSC1, IL27RA, IFNW1, DDR1, PIP4K2A, RET, SULT1A3, PARVB, TRIM39, CTDSP2, CXCL8, REV3L,
ST3GAL4, ZAP70, CEACAM1, BPI, APP, SULT1A4, TBC1D10C, NIBAN1, GRN, C1S, ITGA6, PTAFR, ESM1, NGF, CEACAM3, MTNR1A, PPBP, SSR4, TRIM26, KRT19, SNX20, SPOUT1, NOD2, KLK3, APEX1,
OASL, P2RY2, LILRA1, AZU1, TRAF2, TNFRSF17, CD9, HLA-DPB1, HLA-DRB1, AGO3, CST3, RNF6, MYO7A, TRIM10, LAT2, LILRB3, USP4, ACP2, BTF3, PEX19, FXYD5, OSGIN1, IL9, FUT5, NLRC4,
M6PR, THEMIS2, RIN2, IL18BP, IFNA13, MAP2K3, GTF2H4, TLR2, KCNE1, LPAR6, RASGRP4, IFNA1, MERTK, HGD, RIN3, BHLHE40, ERAP1, NTF3, PIK3CD, NAT1, MDC1, MEN1, HRH4, TCAIM, FUT4,
ZFP91, SCARF1, NOMO2, TIA1, PPP1R11, CCL3, CAPN8, BDNF, MED25, VPS45, DNAJC3, RNF166, CST5, CDS1, SLC49A3, KLF6, EIF4A3, POU5F1, UMPS, FCGR3B, ADAP2, ATP6V1G2, P2RX5, HAUS5, CD40,
APOBEC1, ATP6V1A, MRPS18B, ADRB2, NT5E, LILRA3, FHL2, ICOSLG, PIGT, ACR, SYTL1, CORO1A, TMSB4X, UGT1A1, CCKAR, JUP, IFNL3, ITGB7, TIMM17B, PDHA1, MPO, REV1, ERN1, MKNK2, IL1B,
ATP2B1, CXCL13, CARD19
